Cholecystokinin receptors
Homo sapiens, HGNC gene groups

Cholecystokinin receptors or CCK receptors are a group of G-protein coupled receptors which bind the peptide hormones cholecystokinin (CCK) or gastrin. There are two different subtypes CCK A and CCK B which are ~50% homologous : Various cholecystokinin antagonists have been developed and are used in research, although the only drug of this class that has been widely marketed to date is the anti-ulcer drug proglumide.   References: PMID:7491953.

Identifier: HGNC group 224
Parent terms: subgroup of Peptide receptors

Members (2):
- CCKAR (cholecystokinin A receptor)
- CCKBR (cholecystokinin B receptor)
